Organism: Danio rerio
Source: FishEnrichr library GO Biological Process 2018
Set type: genes annotated to a Gene Ontology biological process

Genes (37):
- appb (amyloid beta precursor protein b)
- clns1a (chloride nucleotide-sensitive channel 1A)
- cntn2 (contactin 2)
- col19a1 (collagen, type XIX, alpha 1)
- col4a5 (collagen type IV alpha 5 chain)
- col4a6 (collagen, type IV, alpha 6)
- col6a3 (collagen, type VI, alpha 3)
- cyfip1 (cytoplasmic FMR1 interacting protein 1)
- dcc (DCC netrin 1 receptor)
- fam53b (family with sequence similarity 53 member B)
- fus (FUS DNA/RNA binding protein)
- gemin2 (gem nuclear organelle associated protein 2)
- grna (granulin a)
- grnb (granulin b)
- hnrnpr (heterogeneous nuclear ribonucleoprotein R)
- isl1a (ISL LIM homeobox 1a)
- isl2a (ISL LIM homeobox 2a)
- ist1 (IST1 factor associated with ESCRT-III)
- katna1 (katanin catalytic subunit A1)
- kif1b (kinesin family member 1B)
- nrp1a (neuropilin 1a)
- ntn1a (netrin 1a)
- plxna3 (plexin A3)
- plxnb1a (plexin b1a)
- plxnb1b (plexin b1b)
- robo3 (roundabout, axon guidance receptor, homolog 3 (Drosophila))
- sema5a (sema domain, seven thrombospondin repeats (type 1 and type 1-like), transmembrane domain (TM) and short cytoplasmic domain, (semaphorin) 5A)
- smn1 (survival of motor neuron 1, telomeric)
- spast (spastin)
- tardbp
- tardbpa (TAR DNA binding protein a)
- thsd7aa (thrombospondin, type I, domain containing 7Aa)
- tmem59l (transmembrane protein 59-like)
- tppp2 (tubulin polymerization-promoting protein family member 2)
- trarg1a (trafficking regulator of GLUT4 (SLC2A4) 1a (gene/pseudogene))
- ulk1b (unc-51 like autophagy activating kinase 1)
- ulk2 (unc-51 like autophagy activating kinase 2)

Gene set: axon extension (GO:0048675)
